Organism: Sus scrofa
Source: Gene Ontology annotations
Aspect: molecular function
Evidence codes: IBA biological aspect of ancestor; IEA electronic annotation

Genes annotated directly (3):
- IDO1: enables, IBA; IEA
- IDO2: enables, IBA
- TDO2: enables, IEA

GO term: L-tryptophan 2,3-dioxygenase activity
Catalysis of the reaction: L-tryptophan + O2 = N-formyl-L-kynurenine.
Identifier: GO:0004833
Synonyms: indoleamine-pyrrole 2,3-dioxygenase activity; tryptophan 2,3-dioxygenase activity
Parent terms: is a oxidoreductase activity, acting on single donors with incorporation of molecular oxygen, incorporation of two atoms of oxygen
